# GOBP_AUTOPHAGOSOME_MATURATION

Organism: Homo sapiens
Source: MSigDB 2026.2.Hs, GO biological process

autophagosome maturation

Members (64):
ADRB2, AFG2B, ATG12, ATG14, ATG5, ATP2A2, ATP6V0A1, ATP6V0A2, ATP6V0A4, BECN1, CALCOCO2, CALM1, CHMP1A, CHMP1B, CHMP2A, CHMP2B, CHMP3, CHMP4A, CHMP4B, CHMP4BP1, CHMP4C, CHMP5, CHMP6, CHMP7, CLEC16A,
CLN3, FYCO1, GABARAP, GABARAPL1, GABARAPL2, GABARAPL3, IRGM, LAMP2, MAP1LC3A, MAP1LC3B, MAP1LC3B2, MAP1LC3C, MFSD8, PHF23, PIK3C3, PIK3R4, RUBCN, RUBCNL, SMCR8, SNAP29, SNX14, STX17, TBC1D25, TCIRG1, TECPR1,
TMEM39A, TOM1, TSG101, UBQLN1, UBQLN4, UVRAG, VAMP8, VCP, VMP1, VPS16, VPS33A, VPS39, VPS4A, VPS4B

Exact source: GO:0097352
